GO term: histone H3K27me3 reader activity
Species: Mus musculus
Database: Gene Ontology annotations
Description: A histone reader that recognizes a histone H3 trimethylated at lysine 27.
Identifier: GO:0061628
Parent terms: is a histone H3 reader activity
Aspect: molecular function
Evidence codes: IBA biological aspect of ancestor; IDA direct assay; IEA electronic annotation; ISO sequence orthology; ISS sequence or structural similarity

Genes annotated directly (10):
- Hdgfl2 (HDGF like 2): enables, ISS; IBA; IEA; ISO
- Taf7 (TATA-box binding protein associated factor 7): contributes to, IEA; ISO
- Cbx4 (chromobox 4): enables, IDA PMID:29539416
- Cbx8 (chromobox 8): enables, IEA; ISO
- H1f2 (H1.2 linker histone, cluster member): enables, IEA
- Cdyl2 (chromodomain protein, Y chromosome-like 2): enables, IDA PMID:18450745
- Lrwd1 (leucine-rich repeats and WD repeat domain containing 1): enables, ISS; IEA; ISO
- Taf1 (TATA-box binding protein associated factor 1): contributes to, ISO
- Chd5 (chromodomain helicase DNA binding protein 5): enables, IDA PMID:23948251; IEA; ISO
- Cdyl (chromodomain protein, Y chromosome-like): enables, IBA
